Organism: Rattus norvegicus
Source: Rat Genome Database disease ontology annotations
Evidence codes: ISO sequence orthology

Genes annotated directly (1):
- Rest (RE1-silencing transcription factor): ISO from ClinVar PMID:25741868 | susceptibility, ISO from OMIM

Disease: autosomal dominant nonsyndromic deafness 27
An autosomal dominant nonsyndromic deafness that has material basis in variation in the chromosome region 4q12-q13.1.
Identifier: DOID:0110556
Synonyms: autosomal dominant deafness 27; autosomal dominant nonsyndromic hearing loss 27; DFNA27
Parent terms: is a autosomal dominant nonsyndromic deafness
